Organism: Mus musculus
Source: Gene Ontology annotations
Aspect: biological process
Evidence codes: IEA electronic annotation

Genes annotated directly (1):
- Ucp1 (uncoupling protein 1 (mitochondrial, proton carrier)): involved in, IEA

GO term: cellular response to dehydroepiandrosterone
Any process that results in a change in state or activity of a cell (in terms of movement, secretion, enzyme production, gene expression, etc.) as a result of a dehydroepiandrosterone stimulus.
Identifier: GO:1903495
Parent terms: is a cellular response to lipid; is a cellular response to alcohol; is a cellular response to ketone; is a response to dehydroepiandrosterone
